GO term: GARP complex
Species: Xenopus laevis
Database: Gene Ontology annotations
Description: A quatrefoil tethering complex required for retrograde traffic from the early endosome back to the late Golgi and biogenesis of cytoplasmic vesicles.
Identifier: GO:0000938
Synonyms: Golgi associated retrograde protein complex; VFT tethering complex; Vps fifty three tethering complex
Parent terms: is a vesicle tethering complex; part of Golgi apparatus; part of cytoplasmic vesicle
Aspect: cellular component
Evidence codes: IEA electronic annotation; ISS sequence or structural similarity

Genes annotated directly (1):
- vps51.S (VPS51 GARP complex subunit S homeolog): part of, ISS

Genes annotated directly: part of, IEA (4):
- vps51.L (VPS51 GARP complex subunit L homeolog)
- vps53.L (VPS53 GARP complex subunit L homeolog)
- vps53.S (VPS53 GARP complex subunit S homeolog)
- vps54.L (VPS54 GARP complex subunit L homeolog)
